# V6L(WBbt:0004875)

Organism: Caenorhabditis elegans
Source: WormEnrichr library Anatomic Associations WormBase 2018
Set type: genes associated with an anatomical structure

Genes (17):
- egl-18 (Putative transcription factor egl-18)
- ceh-13 (Homeobox protein ceh-13)
- nhr-168 (Nuclear Hormone Receptor family)
- lin-39 (Homeobox protein lin-39)
- daf-3 (Smad protein daf-3)
- peb-1 (FLYWCH-type zinc finger-containing protein peb-1)
- ceh-20 (Homeobox protein ceh-20)
- ceh-16 (Homeobox protein engrailed-like ceh-16)
- pry-1 (Axin-like protein pry-1)
- cki-1 (Cyclin-dependent kinase inhibitor 1)
- nhr-25 (Nuclear hormone receptor family member nhr-25)
- plx-1 (Sema domain-containing protein)
- cam-1 (Tyrosine-protein kinase receptor cam-1)
- cye-1 (G1/S-specific cyclin-E)
- cdh-3 (Cadherin-3)
- dpy-19 (C-mannosyltransferase dpy-19)
- scc-1 (Sister chromatid cohesion protein 1)
